Relations of Homo sapiens STT3B in MSigDB transcription factor motif sets, through Pathway Commons

STT3B has its expression controlled by E2F1; E2F4; FOXN1; HNF4A; IRF1; MEIS1; MYB; MYC; NRF1; PBX1; RB1; SP1; SREBF1; TFDP1; TFDP2.